GO term: medium-chain fatty-acyl-CoA metabolic process
Species: Bos taurus
Database: Gene Ontology annotations
Description: The chemical reactions and pathways involving medium-chain fatty-acyl-CoAs, any derivative of coenzyme A in which the sulfhydryl group is in a thioester linkage with a long-chain fatty-acyl group. A medium-chain fatty acid has an aliphatic tail containing 6 to 12 carbons.
Identifier: GO:0036112
Synonyms: medium-chain fatty acyl CoA metabolic process; medium-chain fatty acyl-CoA metabolism
Parent terms: is a fatty-acyl-CoA metabolic process
Child terms with annotated genes: medium-chain fatty-acyl-CoA catabolic process (2)
Aspect: biological process
Evidence codes: IEA electronic annotation

Genes annotated directly (1):
- HSD17B4 (hydroxysteroid 17-beta dehydrogenase 4): involved in, IEA

Further genes annotated to more specific terms (2):
- A0AAA9T4D8
- NUDT19 (nudix hydrolase 19)
